phosphatidylserine acyl-chain remodeling
Saccharomyces cerevisiae S288C, Gene Ontology annotations

Remodeling the acyl chains of phosphatidylserine, through sequential deacylation and re-acylation reactions, to generate phosphatidylserine containing different types of fatty acid acyl chains.

Identifier: GO:0036150
Synonyms: phosphatidyl-L-serine acyl-chain remodeling; phosphatidylserine acyl-chain remodelling
Parent terms: is a phosphatidylserine metabolic process
Aspect: biological process
Evidence codes: IMP mutant phenotype

Genes annotated directly (1):
- MLG1 (putative acyltransferase): acts upstream of or within, IMP PMID:38297966
